ERI1 (Saccharomyces cerevisiae): relations recorded in curated interaction databases

ERI1 interacts with NAB2 (BioGRID) [PMID 19840948].